Disease: Charcot-Marie-Tooth disease axonal type 2F
Species: Homo sapiens
Database: GenCC gene-disease validity submissions
Identifier: MONDO:0011687

Genes (1):
- HSPB1 (heat shock protein family B (small) member 1): definitive (autosomal dominant, ClinGen) PMID:15122254 PMID:16087758; definitive (autosomal dominant, Illumina) PMID:15122254 PMID:21785432; strong (autosomal dominant, Labcorp Genetics (formerly Invitae)) PMID:4661565 PMID:11528513; supportive (autosomal dominant, Orphanet) PMID:20301462; 1 more
